decreased protein localization to double-strand break site
Schizosaccharomyces pombe, PomBase single-locus phenotype annotations

A cell phenotype observed in the vegetative growth phase of the life cycle in which the localization of a protein to the region of a chromosome at which a DNA double-strand break has occurred is decreased.

Identifier: FYPO:0002474
Synonyms: decreased protein localisation to double-strand break site; decreased protein localization to double-strand break site during vegetative growth; decreased protein localization to DSB site; decreased protein localization to site of double-strand break; reduced protein localization to double-strand break site
Parent terms: is a abnormal protein localization to double-strand break site

Genes whose perturbation gives this phenotype (10):
- dbl2 (DNA recombination protein Dbl2): dbl2delta (deletion, microscopy) PMID:23628481; dbl2(1-620) (partial_amino_acid_deletion, Not assayed or wild type, microscopy) PMID:23628481
- dbl1 (protein Dbl1): dbl1delta (deletion, microscopy) PMID:23628481; dbl1+ (wild_type, Overexpression, microscopy) PMID:23628481
- crb2 (DNA repair protein): crb2-S80A (amino_acid_mutation, Not assayed or wild type, microscopy) PMID:22792081; crb2-T73A (amino_acid_mutation, Not assayed or wild type, microscopy) PMID:22792081
- nbs1 (Mre11 complex BRCT domain subunit Nbs1): nbs1-delta-FHA (partial_amino_acid_deletion, Knockdown, Chromatin immunoprecipitation experiment) PMID:19804755; nbs1delta (deletion, Chromatin immunoprecipitation experiment) PMID:19804755; nbs1-RKAA (amino_acid_mutation, Not assayed or wild type, Chromatin immunoprecipitation experiment) PMID:19804755; 1 more
- ctp1 (CtIP family endonuclease): ctp1delta (deletion, Chromatin immunoprecipitation experiment) PMID:21931565; ctp1delta (deletion, quantitative PCR) PMID:17936710; ctp1delta (deletion, Chromatin immunoprecipitation experiment) PMID:17936710
- mre11 (Mre11 nuclease): mre11delta (deletion, Chromatin immunoprecipitation experiment) PMID:17936710; mre11delta (deletion, quantitative PCR) PMID:17936710; mre11-W248R (amino_acid_mutation, Not assayed or wild type, Chromatin immunoprecipitation experiment) PMID:23080121; 1 more
- cdc24 (DNA replication protein Cdc24): cdc24-ts (amino_acid_mutation, Not assayed or wild type, microscopy) PMID:27729451
- dna2 (DNA replication endonuclease-helicase Dna2): dna2-L1097S (amino_acid_mutation, Not assayed or wild type, microscopy) PMID:27729451; dna2-L1097S (amino_acid_mutation, Not assayed or wild type, reporter gene assay) PMID:27729451
- clr4 (histone lysine H3-K9 methyltransferase (Suv39) Clr4): clr4delta (deletion, Chromatin immunoprecipitation experiment) PMID:33723569
- ssb1 (DNA replication factor A subunit Ssb1): rpa1-ts (unknown, Not assayed or wild type, microscopy) PMID:27729451
